Organism: Homo sapiens
Source: Rat Genome Database disease ontology annotations
Evidence codes: IAGP association of genotype and phenotype

Genes annotated directly (1):
- DSP (desmoplakin): IAGP from ClinVar; IAGP from OMIM; IAGP from ClinVar PMID:11063735; 14 more

Disease: Dilated Cardiomyopathy with Woolly Hair, Keratoderma, and Tooth Agenesis
Identifier: DOID:9004026
Synonyms: CARDIOMYOPATHY, DILATED, WITH WOOLY HAIR, KERATODERMA, AND TOOTH AGENESIS; DCWHKTA; dilated cardiomyopathy with woolly hair, palmoplantar keratoderma, and tooth agenesis
Parent terms: is a Carvajal syndrome; is a anodontia; is a Tooth Abnormalities
